GO term: response to pheromone
Species: Homo sapiens
Database: Gene Ontology annotations
Description: Any process that results in a change in state or activity of a cell or an organism (in terms of movement, secretion, enzyme production, gene expression, etc.) as a result of a pheromone stimulus.
Identifier: GO:0019236
Synonyms: pheromone response
Parent terms: is a response to chemical
Aspect: biological process
Evidence codes: IEA electronic annotation

Genes annotated directly (2):
- GPR180 (G protein-coupled receptor 180): involved in, IEA
- TMEM145 (transmembrane protein 145): involved in, IEA
